egg coat
Drosophila melanogaster, Gene Ontology annotations

A specialized extracellular matrix that surrounds the plasma membrane of the ovum of animals. The egg coat provides structural support and can play an essential role in oogenesis, fertilization and early development.

Identifier: GO:0035805
Parent terms: is a specialized extracellular matrix
Child terms with annotated genes: vitelline envelope (7)
Aspect: cellular component
Evidence codes: ISM sequence model

Genes annotated directly (2):
- Vm26Ac (Vitelline membrane 26Aac): located in, ISM PMID:16637280
- Vml (Vitelline membrane-like): located in, ISM PMID:16637280

Further genes annotated to more specific terms (6):
- fs(1)N (female sterile (1) Nasrat)
- psd (palisade)
- Vm26Aa (Vitelline membrane 26Aa)
- Vm26Ab (Vitelline membrane 26Ab)
- Vm32E (Vitelline membrane 32E)
- Vm34Ca (Vitelline membrane 34Ca)
